Organism: Rattus norvegicus
Source: Gene Ontology annotations
Aspect: biological process
Evidence codes: ISO sequence orthology

Genes annotated directly (1):
- Slc1a4 (solute carrier family 1 member 4): involved in, ISO

GO term: threonine transport
The directed movement of threonine, (2R*,3S*)-2-amino-3-hydroxybutanoic acid, into, out of or within a cell, or between cells, by means of some agent such as a transporter or pore.
Identifier: GO:0015826
Parent terms: is a neutral amino acid transport; is a carboxylic acid transport; is a nitrogen compound transport
